Organism: Arabidopsis thaliana
Source: Gene Ontology annotations
Aspect: biological process
Evidence codes: IMP mutant phenotype

Genes annotated directly (1):
- AT1G56190 (Phosphoglycerate kinase family protein): acts upstream of or within, IMP PMID:24930633

Further genes annotated to more specific terms (5):
CRT1, MPB2C, RPP8, SAG101, TIP

GO term: regulation of defense response to virus by host
Any host process that modulates the frequency, rate, or extent of the antiviral response of a host cell or organism.
Identifier: GO:0050691
Synonyms: host regulation of antiviral response; regulation by host of antiviral response
Parent terms: is a regulation of defense response to virus
Child terms with annotated genes: positive regulation of defense response to virus by host (5)
